Organism: Homo sapiens
Source: Enrichr library DepMap CRISPR GeneDependency CellLines 2023
Set type: genes whose CRISPR knockout reduces the fitness of a cancer cell line
Resource: https://depmap.org/

Genes (290):
ACSL3, ADAM11, ADAT2, ADAT3, AIFM1, ALG10B, ALG6, ALG8, AMBRA1, ANAPC13, ANKRD49, AQP7, ARF1, ARHGEF7, ASCC3, ATP5MG, ATP6V0A1, ATP6V0E1, ATXN10, B3GAT3, BAP1, BBLN, BRAT1, BRI3, BTAF1,
C19orf38, C1D, C1QBP, C1QTNF4, C9orf78, CACNB3, CAD, CAND1, CBLL1, CCDC12, CCDC137, CCNC, CDCA3, CDK5RAP3, CDK6, CEP295, CHD8, CHTF8, CIRSR, CIT, CKS2, COASY, COIL, COXFA4, CPAMD8,
CRAMP1, CTBP2, CTC1, CTDNEP1, CTNNA1, CUL2, CWC25, DCPS, DCTN1, DDA1, DHRS3, DHX35, DIAPH3, DNAJB6, DNLZ, DOLPP1, DPH1, DPH2, DPH6, DPM2, DPM3, DPY30, DRAP1, EAF1, EEFSEC,
EFR3A, EGFR, EIF5AL1, ELOF1, ENO1, FCHO2, FIG4, FIS1, FLII, FOSL1, FOXK1, FOXO3, FUBP1, GET1, GOLGA6D, GOLGA6L6, GOLGA8R, GPATCH1, GPI, H2AC25, H2AC8, H3C11, HAPLN2, HAPSTR1, HECTD1,
HEMK2, HEXIM1, HJV, HNRNPA1, HNRNPA1L2, HNRNPD, HSD17B10, HSD3B1, HSF1, HSPA13, ICE2, IFITM2, IHO1, INS, INTS10, INTS14, INTS15, IREB2, ISYNA1, ITGB1, JUNB, KATNB1, KDM8, KEAP1, KIF14,
KIF20B, KIF22, KLF5, KMT5B, KRTAP19-3, LARS2, LCE1B, LEMD2, LENG1, LENG8, LGALS9, LGALS9B, LIN54, LMNA, LRRC37A2, LRRC37A3, LRRC37B, MAN2B1, MED24, MED7, METTL1, MIPEP, MIX23, MPRIP, MRE11,
MRPL46, MRPS25, MRPS35, MSL1, MYBL2, MYL6, MYO15A, NAA35, NAA40, NACA2, NASP, NCKAP1, NCOA4, NDE1, NDUFA13, NFKBIE, NGLY1, NISCH, NPAS4, NSMCE1, NSMCE2, NSUN4, NUP58, NUTM2A, OR1E2,
OR4C46, OR4D9, OR4K1, OR4N2, OR4S1, OR8I2, OST4, OTUD5, PC, PCM1, PDCD5, PDCL3, PDZK1IP1, PIK3R4, PITRM1, PKN2, PLA2G4F, PMM2, PNKP, POLR1G, POM121, PPA2, PPME1, PPY, PRKRIP1,
PSRC1, PTCD1, PUM1, QTRT1, RAB10, RAB35, RAB5C, RAB6A, RAD51B, RASGRP2, RB1CC1, RBBP7, RBM10, RBM12, RCC1L, RELA, RMI2, RNH1, RPRD1B, RRAGC, SACK1H, SAFB, SCGB1D1, SETD2, SFTA2,
SLC25A26, SLC25A28, SLC25A46, SLC2A1, SNAI2, SNRNP48, SNRPA, SPAG5, SPATA31A7, SPICE1, SREK1, SSBP3, STAG2, STAMBP, STARD7, STEEP1, STN1, SYT7, TAF1D, TBC1D28, TBL1XR1, TEDC1, TEN1, TFAP4, THAP12,
THOC6, TIAL1, TIMM17A, TIPARP, TLN1, TMSB10, TNNT2, TP63, TPRKB, TRMT61A, TRNAU1AP, TSEN34, TTLL5, TUBB4B, TUBD1, TUBE1, TXNRD1, UBA5, UBB, UBE2S, UBE2V1, UBIAD1, UFM1, USP18, UTP14A,
VAC14, VEZT, VPS52, WDR86, WRAP73, WWTR1, XRCC2, YAP1, YIPF2, ZFP36L1, ZFX, ZNF322, ZNF91, ZNF98, ZNHIT1

Set: SCC-25
